Organism: Caenorhabditis elegans
Source: Alliance of Genome Resources disease annotations
Evidence codes: IEA electronic annotation

Associated genes (1):
- pbs-2 (Proteasome subunit beta): implicated via orthology, IEA based on PUP1 (Sce)

Disease: Omenn syndrome
A severe combined immunodeficiency that has material basis in the RAG1 and RAG2 genes on chromosome 11p and the Artemis gene on chromosome 10p. It is characterized by erythroderma, desquamation, alopecia, chronic diarrhea, failure to thrive, lymphadenopathy, and hepatosplenomegaly.
Identifier: DOID:0060010
Synonyms: combined immunodeficiency with hypereosinophilia; familial reticuloendotheliosis, with eosinophilia; Omenn's syndrome; Omenns syndrome; severe combined immunodeficiency with hypereosinophilia
Parent terms: is a syndrome; is a severe combined immunodeficiency; is a Eosinophilia
